Rabies virus AVO1: curated Gene Ontology annotations
Source: UniProt-GOA
Evidence codes: ISS sequence or structural similarity

GTPase activity (molecular function, GO:0003924)
- L (Large structural protein): enables, ISS

entry receptor-mediated virion attachment to host cell (biological process, GO:0098670)
- G (Glycoprotein): involved in, ISS

fusion of virus membrane with host endosome membrane (biological process, GO:0039654)
- G: involved in, ISS

negative stranded viral RNA replication (biological process, GO:0039689)
- L: involved in, ISS

host cell cytoplasm (cellular component, GO:0030430)
- L: located in, ISS
- M (Matrix protein): located in, ISS

host cell endomembrane system (cellular component, GO:0033645)
- M: located in, ISS

viral membrane (cellular component, GO:0036338)
- G: located in, ISS

virion membrane (cellular component, GO:0055036)
- M: located in, ISS
